Organism: Arabidopsis thaliana
Source: miEAA, miRBase Family precursor

microRNAs (2):
- ath-MIR5630a
- ath-MIR5630b

microRNA set: MIR5630
